# Increased Follicular B Cell Number MP:0008173

Organism: Mus musculus
Source: Enrichr library MGI Mammalian Phenotype Level 4 2024
Set type: genes associated with a phenotype
Resource: http://www.informatics.jax.org/

Genes (18):
Bcl2l11, Bmf, Cog6, Cyld, Fas, Hax1, Ikzf3, Irf8, Klrb1, Ncf2, Nedd9, Parp14, Prkcd, Ptpn22, Sik3, Timp2, Tnfrsf13b, Was
